Gene set: Meconium ileus
Species: Homo sapiens
Database: Enrichr library DisGeNET
Set type: genes associated with a disease
Resource: https://www.disgenet.org

Genes (15):
ADIPOR2, AFP, CFTR, FEV, GOT2, GUCA2A, GUCY2C, MSRA, MUC1, MUC2, MUC5AC, SLC1A5, SLC26A9, SLC6A14, SLC9A3
